Gene set: LINC01810
Species: Homo sapiens
Database: Enrichr library lncHUB lncRNA Co-Expression
Set type: genes whose expression correlates most with the named gene across public RNA-seq samples
Resource: https://amp.pharm.mssm.edu/lnchub/

Genes (100):
NDUFB10, MPND, ZNF688, LSMEM2, TBL3, LSM7, LENG1, SCAND1, MCAT, SPATA2L, SNRNP25, HMBS, TSSC4, GPR42, BLOC1S1, NFKBIL1, DOHH, CHMP6, CCDC12, CLPP, ANAPC11, NOSIP, TPH2, C19orf25, RFXANK,
ALKBH7, MRPL54, C19orf73, TIMM13, MRPL38, FSCN3, MRPL12, TSR3, TMEM219, MRPS34, NDUFA13, MRPL28, ANTKMT, DPCD, TMEM160, NTHL1, PAXX, PTGES2, ECSIT, SLX9, BACC1, MRPL41, TRAPPC2L, RPL13, NDUFAF8,
VPS51, PMFBP1, ECI1, MICOS13, RNASEH2C, PEX16, COX4I1, SLC2A8, RNASEK, RNASEK-C17orf49, SIRT6, TRAPPC5, HSPBP1, DNLZ, RNF25, PTX3, WDR18, PSMB10, PEX39, CTU2, FBXL15, SGF29, TMSB10, RPUSD2, MRM3,
MAP2K2, PGP, ZNHIT2, BORCS6, NOC4L, ENDOG, PTDSS2, NDUFS7, ATP5F1D, IDH3G, TPGS1, NDUFA11, TFPT, GFER, SAC3D1, MRPL23, ZNF593, FAM174C, MOB2, MRPL53, MTFP1, SF3B5, ELOB, YJU2, CCDC142
